# Vitamin B6 Metabolism

Organism: Mus musculus
Source: PathWhiz, Enrichment Map gene sets
Note: members projected from human orthologs

Genes (5):
Pdxp, Aox1, Pnpo, Pdxk, Alpl

Identifier: PW000053
